Organism: Homo sapiens
Source: Gene Ontology annotations
Aspect: molecular function
Evidence codes: IBA biological aspect of ancestor; IDA direct assay; IEA electronic annotation; TAS traceable author statement

Genes annotated directly (1):
- AGMO: enables, IDA PMID:20643956; TAS; IEA; IBA

GO term: glyceryl-ether monooxygenase activity
Catalysis of the reaction: 1-alkyl-sn-glycerol + O2 + (tetrahydrobiopterin/tetrahydropteridine) = 1-hydroxyalkyl-sn-glycerol + H2O + (dihydrobiopterin/dihydropteridine).
Identifier: GO:0050479
Parent terms: is a oxidoreductase activity, acting on paired donors, with incorporation or reduction of molecular oxygen, reduced pteridine as one donor, and incorporation of one atom of oxygen
